GO term: glycolate biosynthetic process
Species: Escherichia coli K-12
Database: Gene Ontology annotations
Description: The chemical reactions and pathways resulting in the formation of glycolate, the anion of hydroxyethanoic acid (glycolic acid).
Identifier: GO:0046295
Synonyms: glycolate anabolism; glycolate biosynthesis; glycolate formation; glycolate synthesis
Parent terms: is a glycolate metabolic process; is a primary alcohol biosynthetic process; is a monocarboxylic acid biosynthetic process
Aspect: biological process
Evidence codes: IEA electronic annotation

Genes annotated directly (1):
- gph (phosphoglycolate phosphatase): involved in, IEA
